Organism: Saccharomyces cerevisiae S288C
Source: Gene Ontology annotations
Aspect: biological process
Evidence codes: IMP mutant phenotype

Genes annotated directly (4):
- AIM44 (Aim44p): involved in, IMP (has input CDC42) PMID:23468594
- DBF2 (serine/threonine-protein kinase DBF2): involved in, IMP (part of cytokinesis) PMID:22573892
- GIN4 (protein kinase GIN4): involved in, IMP (has input AIM44) PMID:28148650
- NBA1 (Nba1p): involved in, IMP (has input AIM44) PMID:28148650

Further genes annotated to more specific terms (3):
CDC5, GLC7, REF2

GO term: regulation of protein localization to cell division site
Any process that modulates the frequency, rate or extent of protein localization to cell division site.
Identifier: GO:1901900
Synonyms: regulation of protein localisation to cell division site
Parent terms: is a regulation of protein localization
Regulates: regulates protein localization to cell division site
Child terms with annotated genes: regulation of protein localization to cell division site involved in mitotic actomyosin contractile ring assembly (1); regulation of protein localization to cell division site involved in cytokinesis (2)
